Organism: Drosophila melanogaster
Source: Alliance of Genome Resources curated wild-type expression

Genes expressed here (3):
- Desi (Desiccate): (adult stage, in situ reporter)
- dsx (doublesex): (adult stage, in situ reporter) PMID:20454565
- Poxn (Pox neuro): (adult stage, in situ reporter) PMID:23240029

Further genes annotated to more specific terms (2):
Obp57d Obp57e

Structure: prothoracic leg tarsal taste bristle
Gustatory bristle found on the tarsal segments of the prothoracic (1st) leg of the adult. It has a straight tip. In the female, most sensilla are organized in symmetric pairs (with two exceptions), with lateral sensilla having a counterpart on the medial side of the leg. The male contains more sensilla and more of them are asymmetric. The organization of taste sensilla is similar in all three legs with a few exceptions.
Identifier: FBbt:00111617
Synonyms: 1st leg gustatory tarsal bristle; 1st leg taste tarsal bristle; prothoracic leg gustatory tarsal bristle
Parent terms: is a prothoracic leg taste bristle; part of prothoracic tarsal segment
Child terms with annotated genes: prothoracic leg tarsal taste bristle 4c (2); prothoracic leg tarsal taste bristle 4s (2); prothoracic leg tarsal taste bristle 5b (2); prothoracic leg tarsal taste bristle 5s (2)
